# vegetative growth: increased (acetate)

Organism: Saccharomyces cerevisiae S288C
Source: Saccharomyces Genome Database phenotype annotations

Genes whose perturbation gives this phenotype (1):
- SIR2 (NAD-dependent histone deacetylase SIR2): null, classical genetics, nonfermentable carbon source, increased growth on YEPA at pH 4 PMID:23159490

Parent terms: is a vegetative growth: increased
